Organism: Homo sapiens
Source: Harmonizome dataset HPO Gene-Disease Associations
Set type: phenotype
Association: gene-phenotype associations by mapping disease genes to disease phenotypes
Measurement: association by data aggregation

Genes (13):
KBTBD13, POMGNT1, LMNA, PLEKHG5, DYSF, FKRP, PLEC, VCP, ANO5, FLNC, TCAP, DNAJB6, POMT1

Gene set: difficulty climbing stairs
Reduced ability to climb stairs. (Human Phenotype Ontology, HP_0003551)
Link: http://compbio.charite.de/hpoweb/showterm?id=HP:0003551
